Organism: Homo sapiens
Source: Enrichr library Azimuth 2023
Set type: marker genes of a cell type
Resource: https://azimuth.hubmapconsortium.org/

Genes (9):
- CCL4 (C-C motif chemokine ligand 4)
- CCL5 (C-C motif chemokine ligand 5)
- CD247 (CD247 molecule)
- KLRD1 (killer cell lectin like receptor D1)
- MYBL1 (MYB proto-oncogene like 1)
- NKG7 (natural killer cell granule protein 7)
- PYHIN1 (pyrin and HIN domain family member 1)
- SAMD3 (sterile alpha motif domain containing 3)
- TXK (TXK tyrosine kinase)

Gene set: Adipose-L2-hNK
